# base-excision repair, gap-filling (GO:0006287)

Organism: Mus musculus
Source: miEAA, GO Annotations indirect mature

microRNAs (2):
- mmu-miR-26a-5p
- mmu-miR-376a-3p
